Organism: Caenorhabditis elegans
Source: Gene Ontology annotations
Aspect: biological process
Evidence codes: IDA direct assay

Genes annotated directly (1):
- gmn-1 (Geminin homolog): involved in, IDA PMID:15811859

Further genes annotated to more specific terms (4):
lon-1, lin-35, tim-1, tipn-1

GO term: negative regulation of DNA replication
Any process that stops, prevents, or reduces the frequency, rate or extent of DNA replication.
Identifier: GO:0008156
Synonyms: down regulation of DNA replication; down-regulation of DNA replication; downregulation of DNA replication
Parent terms: is a regulation of DNA replication; is a negative regulation of DNA metabolic process
Regulates: negatively regulates DNA replication
Child terms with annotated genes: negative regulation of DNA-templated DNA replication (4)
